adult foregut
Drosophila melanogaster, FlyBase phenotype annotations (phenotypic class, or the anatomical structure affected)

Anterior-most region of the adult alimentary canal. It consists (from anterior to posterior) of the posterior the pharynx (cibarium), esophagus, the crop, the stomodeal valve and part of the proventriculus.

Identifier: FBbt:00003127
Parent terms: is a foregut; is a anterior ectoderm derivative; part of adult gut
Child terms with annotated genes: adult pharynx (3); crop (6)

Genes whose perturbation gives this phenotype (1):
- dor (deep orange): dor<8>

Further genes annotated to more specific terms (9):
Piezo, Nazo, tor, Hand, drd, Bx, hkb, croc, Six4
